Organism: Mus musculus
Source: miEAA, miRPathDB GO Cellular component mature

microRNAs (11):
mmu-miR-3058-5p, mmu-miR-3964, mmu-miR-1224-5p, mmu-miR-1191b-3p, mmu-miR-708-5p, mmu-miR-544-3p, mmu-miR-1904, mmu-miR-28a-5p, mmu-miR-1901, mmu-miR-5128, mmu-miR-7650-3p

microRNA set: cell junction
